Organism: Caenorhabditis elegans
Source: TF2DNA, genes with a predicted binding site upstream (part 2 of 3)

Predicted targets, continued:
F49F1.7 F49F1.8 F49H12.2 F49H12.4 F49H12.7 F49H6.12 F49H6.15 F52A8.1 F52B5.2 F52C6.2 F52C6.3 F52C6.4 F52C9.3 F52D10.2 F52D10.4 F52D2.12 F52E1.14 F52E1.2 F52E1.3 F52E10.4 F52E4.5 F52G3.1 F52H2.1 F52H2.15 F52H2.5
F53A2.1 F53A2.9 F53A9.3 F53A9.8 F53A9.9 F53B1.3 F53B1.8 F53B2.5 F53B6.13 F53B7.4 F53C11.1 F53C3.1 F53C3.3 F53C3.5 F53E4.1 F53E4.2 F53F1.3 F53F10.8 F53F4.12 F53F4.16 F53F4.18 F53F4.2 F53F4.7 F53F8.3 F53F8.5
F53G12.4 F53G12.8 F53G12.9 F53G2.3 F53H4.3 F53H4.4 F54B11.11 F54B11.5 F54B11.7 F54B3.2 F54B8.1 F54C1.1 F54C1.6 F54C1.8 F54C8.1 F54C8.6 F54C8.7 F54C9.3 F54D1.1 F54D10.5 F54D10.7 F54D10.9 F54D11.3 F54D11.4 F54D12.1
F54D12.10 F54D12.11 F54D12.7 F54D5.15 F54D5.2 F54D5.3 F54D5.7 F54D8.6 F54E12.2 F54E2.1 F54E4.3 F54E4.4 F54F12.1 F54F12.2 F54F2.7 F54F7.2 F54F7.9 F54G2.2 F54H12.4 F54H12.7 F54H12.8 F54H5.2 F54H5.5 F55A11.4 F55A11.6
F55A11.8 F55A12.5 F55A12.6 F55A3.2 F55A3.7 F55A4.4 F55B11.4 F55B11.7 F55B12.2 F55C5.10 F55C9.5 F55C9.6 F55D10.4 F55D12.5 F55D12.6 F55E10.2 F55F1.2 F55F10.1 F55F10.3 F55F8.3 F55F8.7 F55F8.8 F55G1.1 F55G1.6 F55G11.1
F55G11.2 F55G11.6 F55G11.7 F55G11.8 F55G7.1 F55G7.3 F55G7.4 F55G7.5 F55H12.4 F55H2.7 F56A11.4 F56A11.7 F56A4.11 F56A4.6 F56A6.5 F56A8.4 F56B3.3 F56B3.9 F56C11.3 F56C11.5 F56C3.1 F56C3.10 F56C3.3 F56C3.8 F56C4.4
F56C9.8 F56D1.1 F56D2.3 F56D2.5 F56D3.1 F56D5.2 F56D5.5 F56D5.6 F56D5.9 F56D6.12 F56D6.14 F56D6.6 F56F4.4 F56F4.8 F56G4.7 F56H1.10 F56H11.2 F56H6.2 F56H6.9 F56H9.2 F56H9.6 F57A10.2 F57A10.4 F57A8.10 F57A8.6
F57B1.1 F57B1.6 F57B1.8 F57B1.9 F57B10.8 F57B9.1 F57B9.8 F57C2.4 F57C2.5 F57G12.1 F57G12.2 F57G4.10 F57G8.7 F57G9.7 F57H12.5 F58A4.6 F58A6.1 F58A6.2 F58A6.5 F58A6.9 F58B4.6 F58D12.1 F58D12.5 F58D2.4 F58D2.5
F58D5.9 F58E2.5 F58E6.13 F58E6.6 F58E6.8 F58F12.3 F58F9.1 F58F9.10 F58F9.11 F58F9.3 F58F9.4 F58G1.13 F58G1.2 F58G1.8 F58G1.9 F58G11.4 F58H1.5 F58H1.7 F58H7.1 F59A1.12 F59A1.13 F59A1.16 F59A2.2 F59A3.12 F59A3.2
F59A3.7 F59A3.8 F59A6.10 F59A6.12 F59A6.2 F59A6.3 F59A6.4 F59A7.11 F59A7.2 F59A7.8 F59B1.2 F59B1.4 F59B1.8 F59B10.5 F59B2.14 F59B2.15 F59B2.3 F59B2.8 F59B2.9 F59B8.1 F59C6.12 F59C6.16 F59D12.3 F59D12.5 F59E11.5
F59E11.7 F59E12.1 F59E12.6 F59E12.8 F59F5.3 F59F5.4 F59F5.5 F59G1.4 F59H6.14 faah-2 fah-1 famh-136 famh-161 famk-1 fan-1 far-7 fars-1 fars-3 fask-1 fasn-1 fat-1 fat-2 fat-3 fat-7 fath-1
faxc-1 faxc-2 fbf-1 fbf-2 fbl-1 fbn-1 fbxa-1 fbxa-10 fbxa-100 fbxa-102 fbxa-103 fbxa-106 fbxa-108 fbxa-112 fbxa-116 fbxa-125 fbxa-126 fbxa-128 fbxa-135 fbxa-139 fbxa-141 fbxa-142 fbxa-145 fbxa-148 fbxa-149
fbxa-156 fbxa-158 fbxa-16 fbxa-160 fbxa-161 fbxa-163 fbxa-166 fbxa-168 fbxa-170 fbxa-178 fbxa-179 fbxa-183 fbxa-184 fbxa-185 fbxa-190 fbxa-196 fbxa-197 fbxa-199 fbxa-2 fbxa-20 fbxa-200 fbxa-210 fbxa-215 fbxa-223 fbxa-224
fbxa-24 fbxa-28 fbxa-40 fbxa-41 fbxa-42 fbxa-44 fbxa-48 fbxa-51 fbxa-54 fbxa-56 fbxa-57 fbxa-6 fbxa-61 fbxa-63 fbxa-64 fbxa-66 fbxa-73 fbxa-74 fbxa-80 fbxa-85 fbxa-89 fbxa-9 fbxa-90 fbxa-95 fbxa-96
fbxa-97 fbxb-1 fbxb-107 fbxb-108 fbxb-114 fbxb-115 fbxb-116 fbxb-117 fbxb-119 fbxb-12 fbxb-14 fbxb-15 fbxb-16 fbxb-20 fbxb-22 fbxb-24 fbxb-26 fbxb-31 fbxb-35 fbxb-37 fbxb-38 fbxb-39 fbxb-40 fbxb-41 fbxb-47
fbxb-48 fbxb-49 fbxb-50 fbxb-51 fbxb-52 fbxb-56 fbxb-59 fbxb-60 fbxb-61 fbxb-62 fbxb-63 fbxb-64 fbxb-65 fbxb-67 fbxb-68 fbxb-69 fbxb-7 fbxb-70 fbxb-71 fbxb-75 fbxb-78 fbxb-79 fbxb-80 fbxb-82 fbxb-83
fbxb-85 fbxb-9 fbxb-93 fbxb-98 fbxb-99 fbxc-10 fbxc-11 fbxc-12 fbxc-14 fbxc-15 fbxc-17 fbxc-18 fbxc-19 fbxc-20 fbxc-23 fbxc-26 fbxc-28 fbxc-33 fbxc-35 fbxc-39 fbxc-45 fbxc-47 fbxc-49 fbxc-53 fbxc-55
fbxc-8 fbxc-9 fbxl-1 fbxl-3 fbxl-4 fbxl-5 fce-1 fdgt-2 fdx-2 fecl-1 fem-3 fer-1 ferl-1 fhip-1 fhod-1 fig-1 figl-1 fil-2 fip-4 fip-5 fipr-13 fipr-15 fipr-16 fipr-17 fipr-18
fipr-19 fipr-2 fipr-23 fipr-24 fipr-25 fipr-28 fipr-29 fis-1 fis-2 fitm-2 fkb-1 fkb-7 fkh-10 fkh-2 fkh-3 fkh-7 fkh-8 fkh-9 flcn-1 flh-1 fli-1 fln-1 flor-1 flp-1 flp-10
flp-12 flp-14 flp-19 flp-2 flp-20 flp-22 flp-26 flp-27 flp-33 flr-1 flwr-1 fmil-1 fmo-1 fmo-3 fmo-4 fmo-5 fnci-1 fnta-1 fog-2 fog-3 folr-1 folt-3 fos-1 frk-1 frm-2
frm-3 frm-4 frm-8 frpr-1 frpr-11 frpr-13 frpr-14 frpr-17 frpr-18 frpr-2 frpr-21 frpr-4 frpr-6 frpr-8 frpr-9 fshr-1 ftr-1 fubl-4 fut-1 fut-2 fut-5 fut-6 fut-8 gad-1 gadr-3
gakh-1 gale-1 galt-1 gana-1 gap-2 gap-3 gar-2 gasr-8 gba-1 gba-4 gbh-1 gbh-2 gcc-2 gck-1 gck-3 gclm-1 gcn-1 gcna-1 gcp-2.2 gcs-1 gcsh-2 gcst-1 gcy-11 gcy-13 gcy-20
gcy-25 gcy-28 gcy-4 gcy-5 gcy-6 gcy-7 gda-1 gdh-1 gdi-1 gei-1 gei-17 gei-6 gem-4 ges-1 gex-3 gex-4 gfi-2 gfi-3 gfm-1 gfrp-1 gid-1 gid-8 gip-1 gip-2 gipc-2
git-1 gkow-1 gla-3 glam-2 glam-5 glb-13 glb-16 glb-17 glb-21 glb-23 glb-26 glb-28 glb-30 glb-31 glb-32 glb-33 glb-4 glb-5 glc-2 glc-3 glc-4 glct-2 gld-1 gld-2 gld-3
gldc-1 gldi-1 gldi-2 gldi-5 gldi-6 gldi-8 glf-1 glh-2 glo-1 glo-3 glr-10 glr-3 glr-4 glr-5 glr-6 glrx-10 glrx-22 glrx-3 glrx-5 glt-5 gly-1 gly-12 gly-13 gly-14 gly-18
gly-19 gly-2 gly-21 gly-3 gly-7 gly-8 gmd-2 gmeb-2 gmps-1 gna-2 gnrr-3 gnrr-4 gnrr-5 gnrr-6 golg-2 golg-4 gon-4 gop-1 gopc-1 got-1.1 got-1.2 got-1.3 gpa-1 gpa-10 gpa-11
gpa-12 gpa-14 gpa-17 gpa-18 gpa-2 gpa-3 gpa-4 gpa-5 gpa-8 gpa-9 gpap-1 gpc-1 gpcp-2 gpd-1 gpdh-3 gphr-1 gphr-2 gpi-1 gpx-2 gpx-6 gpx-7 grd-1 grd-11 grd-14 grd-15
grd-8 grd-9 grh-1 grl-1 grl-11 grl-13 grl-14 grl-15 grl-16 grl-18 grl-2 grl-21 grl-22 grl-25 grl-26 grl-27 grl-28 grl-29 grl-30 grl-31 grl-8 grl-9 gro-1 grsp-1 grsp-2
grwd-1 gsnl-1 gsox-1 gsp-2 gsr-1 gst-16 gst-21 gst-22 gst-28 gst-29 gst-30 gst-33 gst-34 gst-38 gst-4 gst-41 gst-42 gst-6 gst-9 gstk-2 gsy-1 gtap-1 gtbp-1 gtf-2F2 gtf-2H1
gtf-2H3 gtf-2H5 gtl-1 gtl-2 gtnt-16 gtnt-18 gtnt-19 gtnt-2 gtnt-20 gtnt-24 gtnt-25 gtnt-26 gtnt-29 gtnt-3 gtnt-30 gtnt-37 gtnt-39 gtnt-4 gtnt-42 gtnt-44 gtnt-46 gtnt-47 gtnt-50 gtnt-53 gtnt-54
gtnt-56 gtnt-58 gtnt-6 gtnt-7 gtnt-8 gtnt-9 gtr-1 gur-3 gur-5 gut-2 gyf-1 gyg-1 gyg-2 H01G02.1 H01G02.3 H01M10.1 H02F09.3 H03E18.1 H03E18.2 H04M03.11 H04M03.12 H05L14.1 H05L14.2 H05O09.3 H06H21.11
H06H21.8 H06I04.5 H08J19.1 H09F14.1 H10D12.2 H10D18.1 H10D18.6 H10E21.1 H10E21.4 H10E21.5 H11E01.3 H12D21.11 H12D21.2 H12D21.6 H12D21.9 H12I13.2 H12I13.3 H12I13.5 H12I13.6 H12I19.116 H14A12.3 H14N18.4 H19J13.2 H20E11.1 H20E11.2
H20E11.3 H20J04.1 H20J04.4 H20J04.7 H20J04.9 H21P03.10 H23L24.1 H25K10.1 H25P19.1 H29C22.1 H31B20.1 H31B20.2 H31G24.1 H31G24.3 H32K16.2 H35B03.2 H35N09.1 H41C03.2 H43E16.1 haao-1 hach-1 hacl-1 haf-1 haf-2 haf-3
haf-6 haf-8 hal-2 haly-1 ham-3 hap-1 haps-1 har-1 har-2 hasp-1 hbl-1 hcp-1 hcp-3 hda-11 hda-6 hdl-1 hecd-1 hel-1 her-1 herc-1 heri-1 hex-1 hex-3 hex-4 hgap-2
hgo-1 hic-1 hid-1 hil-1 hil-5 hil-8 him-10 him-14 him-17 him-3 him-4 hint-1 hip-1 hira-1 his-39 his-69 his-71 hizr-1 hlb-1 hlh-10 hlh-12 hlh-14 hlh-15 hlh-25 hlh-26
hlh-27 hlh-28 hlh-29 hlh-3 hlh-34 hlh-4 hlh-6 hmg-1.2 hmg-11 hmg-12 hmg-20 hmg-3 hmg-4 hmg-5 hmit-1.1 hmr-1 hnd-1 hog-1 hosl-1 hot-2 hot-6 hot-9 hpa-1 hpd-1 hphd-1
hpo-12 hpo-15 hpo-18 hpo-19 hpo-27 hpo-28 hpo-30 hpo-31 hpo-32 hpo-33 hpo-39 hpo-40 hpo-7 hpo-9 hpr-17 hpx-2 hrde-1 hrg-1 hrg-10 hrg-11.2 hrg-13 hrg-14 hrg-3 hrg-6 hrg-9
hrpa-1 hrpa-2 hrpk-1 hrpk-2 hrpl-1 hsb-1 hsd-2 hsd-3 hse-5 hsp-12.3 hsp-16.1 hsp-16.11 hsp-16.21 hsp-16.48 hsp-16.49 hsp-17 hsp-43 hsp-90 hsr-9 hst-1 hst-2 htas-1 htp-2 htp-3 htt-1
hum-10 hum-2 hum-4 hum-8 hus-1 hyl-1 hyls-1 icap-1 icd-1 ida-1 idh-1 idh-2 idi-1 idpb-4 idpc-2 idpc-3 idpp-1 idpp-11 idpp-12 idpp-13 idpp-4 idpp-8 ifa-3 ifa-4 ifas-2
ifas-3 ifd-2 ife-2 ife-4 ife-5 iff-1 iffb-1 ift-139 ift-74 ift-81 ifta-1 ifta-2 igcm-2 igcm-3 igdb-1 igdb-2 igdb-3 igeg-2 iglr-2 iglr-3 ikke-1 ilcr-2 ile-1 ile-2 ilys-6
ima-1 ima-3 imb-1 imb-2 imph-1 ina-1 ing-3 inpp-1 inpp-5K ins-1 ins-11 ins-12 ins-14 ins-16 ins-17 ins-2 ins-28 ins-32 ins-39 ins-6 ins-7 ins-8 insc-1 intk-1 ints-1
ints-11 ints-2 ints-5 ints-8 ints-9 inx-1 inx-13 inx-14 inx-15 inx-16 inx-19 inx-2 inx-20 inx-22 inx-5 ipgm-1 ipla-1 ipla-6 ippk-1 ire-1 irg-1 irg-5 irg-6 irk-1 irk-3
irld-10 irld-11 irld-12 irld-13 irld-14 irld-17 irld-19 irld-21 irld-22 irld-24 irld-28 irld-29 irld-30 irld-32 irld-34 irld-35 irld-37 irld-38 irld-39 irld-40 irld-41 irld-44 irld-45 irld-48 irld-51
irld-52 irld-53 irld-57 irld-59 irld-60 irld-61 irld-62 irld-63 irld-64 irld-65 irld-7 irld-8 irld-9 iscu-1 isp-1 isy-1 itr-1 itsn-1 ivph-3 jac-1 JC8.16 JC8.4 jmjd-1.2 jmjd-3.1 jmjd-4
jnk-1 josd-1 jtr-1 jud-4 jun-1 K01A12.3 K01A12.4 K01A2.10 K01A2.4 K01A2.5 K01A6.5 K01B6.3 K01B6.4 K01C8.2 K01D12.1 K01D12.15 K01D12.8 K01G12.3 K01H12.4 K02A2.1 K02A2.5 K02B12.2 K02B9.3 K02C4.2 K02D10.8
K02D3.1 K02E10.7 K02E11.10 K02E11.3 K02E11.4 K02E11.6 K02E11.9 K02E2.8 K02E7.10 K02E7.12 K02E7.4 K02F2.5 K02F3.12 K02F6.6 K02G10.15 K03A11.1 K03B4.1 K03B8.11 K03B8.14 K03B8.8 K03D3.2 K03D7.8 K03D7.9 K03H1.11 K03H9.1
K03H9.3 K04A8.1 K04A8.10 K04A8.2 K04A8.3 K04B12.2 K04C1.5 K04C2.2 K04C2.5 K04D7.6 K04E7.1 K04F1.9 K04F10.1 K04F10.2 K04F10.7 K04G11.3 K04G2.10 K04G2.12 K04G2.4 K04G2.7 K04G2.9 K04G7.1 K04H4.5 K04H8.3 K05B2.4
K05C4.2 K05C4.3 K05C4.5 K05C4.7 K05C4.9 K05F1.1 K05F1.8 K05F1.9 K05F6.10 K05F6.4 K05G3.2 K06A4.6 K06A4.7 K06A5.2 K06A9.3 K06B4.15 K06B4.4 K06B9.2 K06H6.1 K06H6.5 K06H7.1 K06H7.7 K06H7.8 K07A1.15 K07A1.3
K07A12.1 K07A12.5 K07A12.8 K07A3.3 K07B1.4 K07B1.8 K07C11.10 K07C11.8 K07C5.3 K07D4.2 K07D4.6 K07E3.1 K07E3.9 K07E8.7 K07F5.14 K07F5.7 K07F5.8 K07G5.5 K07H8.5 K07H8.7 K07H8.8 K08C7.6 K08C7.7 K08C9.1 K08C9.10
K08C9.5 K08C9.7 K08C9.9 K08D10.10 K08D10.11 K08D10.13 K08D10.9 K08D8.1 K08D8.12 K08D8.6 K08D8.7 K08E4.7 K08E4.8 K08E5.6 K08E7.8 K08F4.3 K08F9.1 K08F9.3 K08F9.4 K08H10.10 K08H2.10 K08H2.3 K08H2.4 K09B11.4 K09C4.2
K09C4.4 K09C4.6 K09C6.1 K09C6.10 K09C6.3 K09C6.6 K09C6.7 K09C6.8 K09C8.2 K09C8.7 K09C8.9 K09D9.1 K09D9.11 K09E2.1 K09E2.2 K09E3.2 K09E3.7 K09E4.4 K09E9.4 K09E9.7 K09F5.4 K09F6.4 K09F6.5 K09F6.7 K09F6.9
K09H11.15 K09H11.6 K10B2.4 K10B3.1 K10B4.1 K10B4.3 K10C2.7 K10C3.5 K10C9.1 K10C9.4 K10D11.6 K10D11.7 K10D2.8 K10D3.8 K10D6.3 K10D6.4 K10F12.7 K10G4.3 K10G6.5 K10H10.10 K10H10.6 K10H10.7 K10H10.9 K11D12.11 K11D12.12
K11D12.13 K11D12.7 K11D2.1 K11D9.3 K11E4.1 K11E8.7 K11G9.5 K11H12.10 K11H12.4 K11H12.5 K11H12.6 K11H12.7 K11H12.8 K11H3.2 K11H3.5 K12B6.11 K12B6.4 K12B6.8 K12B6.9 K12C11.1 K12D12.5 K12G11.6 K12H4.5 K12H4.7 K12H6.6
K12H6.7 kca-1 kcc-1 kcc-2 kcc-3 kcmf-1 kcnl-1 kcnl-2 kcnl-4 ketn-1 kgb-1 kin-16 kin-2 kin-20 kin-23 kin-3 kin-30 kin-31 kin-33 kin-34 kin-4 kin-5 klc-2 kle-2 klf-1
klf-3 klo-2 klp-10 klp-11 klp-12 klp-15 klp-17 klp-19 klp-4 klp-6 klp-7 klu-1 kmo-1 knl-1 knl-2 kola-2 kola-4 kqt-1 kqt-2 kreg-1 krr-1 ksr-1 kvs-2 kvs-5 kxd-1
laat-1 lab-2 lact-2 lact-8 lact-9 lad-2 lag-1 lagr-1 lam-3 lap-1 lap-2 larp-5 lars-1 lars-2 lat-1 lbp-3 lbp-4 lbp-5 lbp-7 lbp-8 lcmt-1 ldb-1 lec-10 lec-11 lec-7
lect-2 lelo-1 lelo-3 lelo-4 lem-2 leo-1 let-23 let-268 let-355 let-391 let-418 let-522 let-60 let-653 let-716 let-721 let-754 let-765 let-858 let-99 lev-10 lgc-11 lgc-12 lgc-21 lgc-22
lgc-23 lgc-26 lgc-28 lgc-30 lgc-32 lgc-34 lgc-37 lgc-39 lgc-40 lgc-41 lgc-44 lgc-48 lgc-49 lgc-5 lgc-50 lgc-53 lgc-54 lgc-57 lgc-6 lgc-7 lgc-9 lgg-2 lgg-3 lhfp-4 lhpp-1
lias-1 lido-10 lido-11 lido-18 lido-6 lido-7 lig-4 lim-4 lim-7 lim-9 lin-10 lin-13 lin-15B lin-17 lin-22 lin-25 lin-26 lin-28 lin-29 lin-3 lin-31 lin-32 lin-36 lin-38 lin-41
lin-42 lin-44 lin-45 lin-48 lin-49 lin-5 lin-53 lin-54 lin-59 lin-61 lin-7 linc-1 linc-29 lipl-3 lipl-4 lipl-5 lipl-6 lipl-8 lips-17 lips-7 lir-1 lit-1 lmd-4 lmd-5 lmn-1
lmp-1 lmp-2 lmtr-3 lmtr-5 lnp-1 lntl-1 lotr-1 lpd-2 lpd-3 lpd-5 lpd-6 lpd-8 lpd-9 lpin-1 lpl-1 lpr-1 lpr-2 lpr-3 lpr-4 lpr-6 lpr-7 lro-1 lron-1 lron-10 lron-13
lron-15 lron-4 lron-5 lron-8 lrp-1 lrp-2 lrpr-1 lrr-1 lrx-1 lsd-1 lsl-1 lsm-1 lsm-5 lst-1 lst-4 lst-5 lst-6 lsy-13 lsy-27 ltah-1.1 luc-7L lurp-4 lys-2 lys-4 lys-5
lys-6 lys-7 lys-8 lys-9 lyst-1 M01B12.4 M01B2.12 M01B2.13 M01B2.8 M01E5.1 M01E5.2 M01E5.4 M01F1.8 M01G12.14 M01G12.6 M01G4.1 M01G5.1 M01H9.4 M02B1.4 M02D8.2 M02D8.5 M02D8.7 M02E1.1 M02F4.1 M02F4.3
M02G9.4 M02H5.8 M03A1.8 M03B6.1 M03B6.5 M03C11.3 M03D4.4 M03E7.2 M03E7.3 M03F4.4 M03F4.6 M03F8.5 M03F8.6 M03F8.7 M04B2.4 M04B2.7 M04C3.1 M04C9.3 M04C9.4 M04D5.3 M04D8.4 M04D8.7 M04D8.8 M04F3.4 M05B5.1
M05B5.3 M05D6.1 M05D6.2 M05D6.5 M106.2 M116.1 M117.4 M142.5 M142.8 M151.2 M151.7 M151.9 M153.3 M153.5 M162.5 M163.10 M163.11 M163.6 M163.9 M176.10 M176.4 M176.5 M195.2 M199.134 M199.2
M199.7 M199.8 M199.9 M28.2 M28.4 M28.9 M57.1 M57.3 M6.11 M7.12 M7.8 M70.3 M88.4 maa-1 mab-20 mab-3 mab-5 mac-1 madd-2 madf-10 madf-2 madf-3 madf-5 madf-6 maea-1
mafr-1 mag-1 magi-1 magu-2 magu-4 mak-1 mam-5 mam-6 mam-7 manf-1 mans-1 mans-3 maoc-1 map-1 maph-1.2 marb-1 marc-2 marc-3 marc-6 mask-1 mat-3 math-1 math-11 math-14 math-15
math-16 math-17 math-19 math-2 math-20 math-22 math-23 math-24 math-29 math-30 math-39 math-4 math-41 math-42 math-43 math-45 math-46 math-47 math-49 math-5 math-6 mau-2 max-1 mbf-1 mbk-1
mbk-2 mbl-1 mboa-2 mboa-4 mboa-7 mbr-1 mbtr-1 mbug-1 mca-1 mca-2 mce-1 mcm-2 mcm-7 mct-4 mcu-1 mdf-2 mdt-19 mdt-20 mdt-21 mdt-22 mdt-27 mdt-29 mdt-30 mdt-31 mdt-4
mdt-6 mdt-8 mdt-9 mec-14 mec-17 mec-18 mec-5 mec-6 mec-8 mecr-1 mecr-2 meg-3 mei-2 mekk-3 mel-11 mel-26 mel-28 mel-32 mel-46 melo-1 melo-2 melo-3 memi-1 memi-2 memo-1
men-1 mes-2 mesp-1 met-1 met-2 metl-13 metl-5 metl-6 metr-1 mev-1 mex-1 mex-5 mex-6 mfap-1 mff-1 mff-2 mfsd-11 mfsd-12 mfsd-13.2 mfsd-6 mfsd-8.3 mgl-1 mib-1 micu-1 mif-1
mif-2 mif-3 mig-10 mig-13 mig-18 mig-2 mig-22 mig-23 mig-32 mig-39 mig-5 mihp-1 mihp-2 mina-1 miro-2 misc-1 mjl-1 mks-1 mks-2 mks-5 mks-6 mlc-3 mlc-4 mlcd-1 mls-1
mls-2 mlst-8 mlt-10 mltn-11 mltn-12 mltn-13 mltn-2 mltn-3 mltn-4 mltn-5 mltn-7 mltn-8 mltn-9 mma-1 mmad-1 mms-19 mnat-1 mnp-1 moa-2 moag-4 mob-1 mob-2 moc-1 moc-3 moc-6
mocs-1 mod-1 mod-5 mog-4 mog-5 mog-7 molo-1 mom-4 moma-1 mon-2 mpc-2 mpdu-1 mpk-2 mppb-1 mps-1 mps-3 mps-4 mpst-1 mpst-3 mpst-5 mpst-6 mpz-1 mpz-3 mpz-6 mrg-1
mrp-1 mrp-4 mrp-6 mrpl-11 mrpl-19 mrpl-21 mrpl-23 mrpl-28 mrpl-36 mrpl-37 mrpl-38 mrpl-44 mrpl-47 mrpl-54 mrpl-58 mrpl-9 mrps-10 mrps-12 mrps-14 mrps-15 mrps-17 mrps-18B mrps-18C mrps-2 mrps-22
mrps-23 mrps-25 mrps-26 mrps-27 mrps-28 mrps-31 mrps-34 mrps-35 mrps-5 mrps-7 mrt-1 msd-1 msd-2 msd-3 msd-4 msh-2 msh-5 msi-1 msp-113 msp-32 msp-36 msp-38 msp-53 msp-74 msp-77
msp-78 msp-79 msrp-1 msrp-3 mstr-2 mtch-1 mtcu-1 mtd-1 mter-4 mtig-1 mtk-1 mtl-2 mtm-1 mtm-5 mtp-18 mtre-1 mtss-1 mttu-1 mtx-1 mtx-2 mua-3 mup-4 mus-101 mut-7 mutd-1
mxl-1 mxl-2 mxt-1 myo-1 myo-5 myrf-1 myrf-2 mys-4 nabp-1 nadk-2 nap-1 nape-1 nape-2 nars-2 nas-15 nas-18 nas-19 nas-2 nas-20 nas-23 nas-25 nas-28 nas-31 nas-32 nas-33
nas-36 nas-5 nas-6 nas-8 nas-9 nasp-1 natb-1 natc-3 nath-10 nbet-1 ncbp-1 ncbp-2 nccd-1 ncr-1 ncr-2 ncs-1 ncs-3 ncs-4 ncs-6 ncx-10 ncx-2 ncx-6 ncx-7 ncx-8 ndab-1
ndc-80 ndnf-1 ndua-7 ndub-10 ndub-2 ndub-3 ndub-5 ndub-7 nduc-2 nduf-2.2 nduf-5 nduf-6 ndus-8 nduv-2 nduv-3 ndx-2 ndx-3 ndx-8 ndx-9 nefr-1 neg-1 nekl-2 nekl-3 nemt-1 nep-1
nep-10 nep-11 nep-12 nep-13 nep-14 nep-16 nep-17 nep-24 nep-5 nex-1 nex-3 nfi-1 nfm-1 nfs-1 nft-1 nfya-1 nfya-2 nfyc-1 ngn-1 nhj-1 nhl-2 nhr-106 nhr-108 nhr-109 nhr-11
nhr-113 nhr-114 nhr-115 nhr-116 nhr-12 nhr-122 nhr-124 nhr-132 nhr-135 nhr-138 nhr-144 nhr-146 nhr-148 nhr-149 nhr-15 nhr-152 nhr-153 nhr-154 nhr-155 nhr-156 nhr-157 nhr-158 nhr-161 nhr-164 nhr-166
nhr-168 nhr-169 nhr-17 nhr-172 nhr-173 nhr-174 nhr-178 nhr-179 nhr-180 nhr-181 nhr-182 nhr-183 nhr-184 nhr-185 nhr-187 nhr-188 nhr-19 nhr-195 nhr-198 nhr-199 nhr-2 nhr-202 nhr-203 nhr-205 nhr-208
nhr-21 nhr-211 nhr-214 nhr-215 nhr-216 nhr-222 nhr-223 nhr-225 nhr-228 nhr-229 nhr-233 nhr-234 nhr-237 nhr-244 nhr-246 nhr-247 nhr-250 nhr-253 nhr-254 nhr-257 nhr-26 nhr-260 nhr-263 nhr-27 nhr-270
nhr-276 nhr-277 nhr-285 nhr-286 nhr-288 nhr-290 nhr-30 nhr-32 nhr-35 nhr-37 nhr-38 nhr-39 nhr-42 nhr-47 nhr-49 nhr-5 nhr-50 nhr-51 nhr-54 nhr-57 nhr-61 nhr-64 nhr-68 nhr-7 nhr-76
nhr-78 nhr-79 nhr-8 nhr-84 nhr-85 nhr-87 nhr-89 nhr-91 nhr-92 nhr-94 nhr-95 nhr-96 nhr-98 nhr-99 nhx-1 nhx-2 nhx-5 nhx-6 nhx-8 nid-1 nimk-1 nipa-1 nipi-4 nish-1 nit-1
nkb-1 nkb-2 nkcc-1 nlp-10 nlp-101 nlp-119 nlp-14 nlp-17 nlp-19 nlp-23 nlp-25 nlp-28 nlp-3 nlp-31 nlp-32 nlp-35 nlp-36 nlp-43 nlp-48 nlp-50 nlp-55 nlp-56 nlp-58 nlp-59 nlp-60
nlp-68 nlp-71 nlp-76 nlp-79 nlp-80 nlp-82 nlp-89 nlp-91 nlp-99 nlt-1 nmad-1 nmat-1 nmr-1 nmur-1 nmur-3 nmy-3 nnt-1 noah-2 nob-1 noca-2 nol-10 nol-16 nonu-1 nop-1 nova-1
npax-1 npax-2 nphp-1 npl-4.1 npl-4.2 npp-12 npp-15 npp-16 npp-18 npp-19 npp-20 npp-21 npp-22 npp-24 npp-25 npp-27 npp-8 npr-10 npr-11 npr-14 npr-16 npr-17 npr-18 npr-2 npr-20
npr-21 npr-22 npr-28 npr-29 npr-31 npr-32 npr-35 npr-38 npr-4 npr-41 npr-45 npr-5 npr-9 nprl-2 nra-2 nrd-1 nrde-2 nrde-3 nrf-6 nrfl-1 nse-4 nsf-1 nspa-2 nspa-4 nspa-5
nspa-8 nspb-4 nspb-5 nspb-6 nspd-4 nspd-5 nspd-6 nspd-8 nspe-2 nspe-5 nspg-11 nspg-14 nspg-3 nspg-6 nspg-7.1 nspg-7.2 nspg-9 nsph-3.1 nsph-3.2 nsph-4.1 nsph-4.2 nssp-1 nssp-14 nssp-15 nssp-16
nssp-17 nssp-19 nssp-2 nssp-20 nssp-22 nssp-23 nssp-3 nssp-30 nssp-34 nssp-36 nssp-39 nssp-44 nssp-46 nssp-47 nssp-49 nssp-51 nssp-55 nssp-60 nssp-62 nssp-64 nssp-68 nssp-71 nssp-73 nssp-76 nssp-79
nssp-81 nssp-82 nssp-83 nssp-85 nssp-87 nssp-88 nssp-91 nst-1 nstp-10 nstp-4 nstp-5 nstp-6 nstp-8 nstp-9 nsun-4 nsy-4 nsy-7 nte-1 nte-2 ntfc-1 ntl-2.2 ntl-3 ntl-4 ntl-9 nuaf-1
nubp-1 nucb-1 nucl-1 nud-1 numr-2 nuo-1 nuo-2 nuo-5 nuo-6 nyn-2 oac-1 oac-14 oac-17 oac-19 oac-20 oac-21 oac-22 oac-24 oac-26 oac-3 oac-30 oac-31 oac-32 oac-35 oac-36
oac-4 oac-40 oac-42 oac-43 oac-45 oac-52 oac-56 oac-59 oac-6 oac-60 oac-9 oatr-1 oaz-1 obr-3 ocr-1 ocr-3 oct-1 oct-2 octr-1 odr-1 odr-10 odr-3 odr-8 ogdh-1 ogdh-2
ogt-1 oig-2 oig-4 old-1 old-2 olrn-1 oma-2 ops-1 orai-1 orc-2 osg-1 osm-1 osm-10 osm-12 osm-5 osm-6 osp-1 ostb-1 ostf-4 otpl-1 otpl-3 otpl-4 otpl-5 otpl-6 pab-1
pab-2 pabp-2 pac-1 pacs-1 pafo-1 pak-2 pals-11 pals-14 pals-24 pals-25 pals-3 pals-30 pals-32 pals-34 pals-36 pals-37 pals-4 pals-40 pals-5 pals-7 pals-8 pals-9 paml-2 pamn-1 pan-1
pana-1 panl-3 pap-1 pap-2 papl-1 paqr-1 par-1 par-2 par-3 par-6 parg-1 parn-1 parp-2 pars-1 pas-2 pas-3 pas-4 pas-6 pat-12 pat-3 paxt-1 pbo-1 pbs-3 pbs-4 pbs-5
pbs-6 pbs-7 pcf-11 pch-2 pcp-1 pcp-2 pcp-4 pcp-5 pcs-1 pct-1 pdcd-2 pde-3 pde-5 pde-6 pdf-1 pdf-2 pdfr-1 pdhb-1 pdhk-2 pdi-1 pdi-6 pdl-1 pdp-1 pdpr-1 pdr-1
pei-1 pei-2 pek-1 pelo-1 penr-1 pepm-1 pept-2 pes-1 pes-2.1 pes-2.2 pes-23 pes-5 pezo-1 pfas-1 pfd-1 pfd-3 pfd-4 pfd-5 pfd-6 pfk-1.1 pfk-1.2 pfkb-1.2 pfs-2 pgap-2 pgl-1
pgl-2 pgp-1 pgp-10 pgp-14 pgp-2 pgp-5 pgp-6 pgp-8 pgph-1 pgs-1 pha-2 phac-1 phat-1 phat-2 phat-6 phat-7 phat-8 phb-1 phf-10 phf-14 phf-32 phf-33 phf-5 phg-1 phlp-2
pho-11 pho-13 pho-14 pho-6 pho-7 pho-9 phy-4 picc-1 pid-1 pid-3 pid-4 pid-5 pif-1 piga-1 pigb-1 pigl-1 pigo-1 pigq-1 pigs-1 pigt-1 piit-1 pik-1 pink-1 pir-1 pis-1
pitp-1 pitr-1 pitr-2 pitr-3 pix-1 pkc-1 pkc-2 pks-1 plag-15 plc-1 plc-3 plg-1 plk-3 plp-1 plp-2 plpp-1.1 plpp-1.2 plpp-1.3 plr-1 plrg-1 plx-2 pmk-1 pmk-2 pmk-3 pmp-1
pmp-2 pmp-5 pnc-1 pnn-1 pnpt-1 pola-1 pole-3 polg-1 polq-1 poml-2 pot-1 pot-3 ppcd-1 ppfr-1 ppgn-1 pph-1 pph-4.2 pph-5 ppk-1 ppk-3 ppm-1.G ppm-1.H pps-1 ppt-1 pptr-2
ppw-1 pqbp-1.1 pqe-1 pqm-1 pqn-10 pqn-11 pqn-16 pqn-20 pqn-21 pqn-22 pqn-24 pqn-27 pqn-31 pqn-36 pqn-37 pqn-51 pqn-52 pqn-57 pqn-67 pqn-71 pqn-72 pqn-73 pqn-74 pqn-76 pqn-78
pqn-79 pqn-80 pqn-87 pqn-89 praf-3 prde-1 prdm-14 prdx-2 prdx-3 prg-1 prg-2 pri-1 prk-1 prkl-1 prmt-1 prmt-4 prmt-6 pro-1 pro-2 prp-18 prp-21 prp-4 prp-40 prp-6 prp-9
prx-1 prx-10 prx-11 prx-12 prx-13 prx-2 prx-3 prx-5 pry-1 psa-3 psf-1 psf-2 psf-3 psr-1 pst-1 pst-2 pstk-1 ptc-3 ptd-2 ptp-1 ptp-3 ptp-5.1 ptp-8 ptps-1 ptr-1
ptr-10 ptr-12 ptr-14 ptr-15 ptr-16 ptr-17 ptr-18 ptr-19 ptr-2 ptr-22 ptr-24 ptr-25 ptr-3 ptr-4 ptr-6 ptr-9 ptrg-1 pud-4 pudl-2 puf-8 puf-9 pugs-10 pugs-11 pugs-3 pugs-6
pugs-8 pup-2 pus-1 pvf-1 pxf-1 pxmp-4 pxn-1 pxn-2 pycr-1 pycr-4 pyk-1 pyp-1 pyt-1 pzf-1 qns-1 qua-1 R01B10.2 R01E6.7 R01H2.4 R02C2.7 R02D3.8 R02D5.10 R02D5.6 R02D5.8 R02E12.5
R02E4.1 R02F11.3 R02F2.4 R02F2.5 R02F2.6 R02F2.7 R02F2.8 R03C1.1 R03E9.2 R03G8.1 R03G8.4 R03H10.6 R04A9.3 R04A9.7 R04A9.9 R04B3.1 R04B3.3 R04B5.5 R04B5.6 R04D3.2 R04D3.4 R05A10.2 R05A10.8 R05C11.2 R05D3.6
R05D7.7 R05D8.11 R05F9.9 R05G6.1 R05G6.11 R05G6.12 R05G9.3 R05G9.5 R05G9R.1 R05H10.3 R05H11.1 R05H5.7 R06A10.1 R06A10.5 R06B10.2 R06C1.6 R06C7.6 R06F6.8 R07A4.2 R07A4.3 R07A4.4 R07B1.13 R07B1.6 R07B1.7 R07B1.9
R07B7.10 R07B7.2 R07B7.6 R07B7.8 R07B7.9 R07E3.1 R07E3.4 R07E4.3 R07E4.5 R07E5.17 R07E5.5 R07G3.7 R07G3.8 R07H5.11 R07H5.9 R08A2.1 R08A2.5 R08C7.11 R08C7.12 R08C7.8 R08D7.5 R08D7.7 R08E3.2 R08E3.3 R08E5.1
R08F11.1 R08H2.10 R09A8.9 R09B5.11 R09D1.12 R09D1.13 R09D1.14 R09E10.10 R09E10.13 R09E10.2 R09E10.5 R09E10.6 R09F10.3 R09F10.8 R09H10.1 R09H10.3 R09H3.2 R102.11 R102.4 R102.6 R105.1 R107.2 R107.9 R10A10.1 R10D12.1
R10D12.10 R10D12.8 R10E4.11 R10E4.6 R10E4.7 R10E8.1 R10E8.2 R10E8.3 R10E8.5 R10E8.6 R10E8.8 R10E9.3 R10F2.4 R10F2.6 R10H10.3 R10H10.7 R11.4 R119.5 R11D1.1 R11D1.13 R11D1.3 R11D1.4 R11D1.7 R11F4.2 R11F4.3
R11G1.1 R11G1.2 R11G1.7 R11H6.2 R12B2.2 R12C12.8 R12E2.6 R12E2.8 R12H7.4 R13A1.1 R13A1.10 R13A1.7 R13A5.11 R13A5.15 R13D7.2 R13H4.5 R13H4.7 R13H7.2 R13H9.6 R144.6 R148.3 R148.4 R151.1 R151.4 R151.8
R155.4 R160.2 R160.3 R160.4 R160.6 R166.2 R186.3 R186.8 R193.2 R52.6 R53.4 R53.8 R74.2 R74.7 rab-10 rab-21 rab-28 rab-33 rab-8 rabi-1 rabn-5 rabr-2 rabr-3 rabs-5 rabx-5
rac-2 rack-1 rad-50 rad-51 rad-54.L rae-1 ran-2 ran-4 ran-5 rars-1 rbbp-5 rbc-1 rbd-1 rbg-2 rbg-3 rbm-12 rbm-25 rbm-26 rbm-39 rbm-42 rbm-7 rbmx-2 rbpl-1 rbr-2 rbx-2
rcan-1 rde-1 rde-10 rde-11 rde-12 rde-2 rec-1 rec-8 ref-2 rei-1 rep-1 repo-1 reps-1 ret-1 rev-1 rfc-3 rfgp-1 rfl-1 rft-2 rfth-1 rga-1 rga-2 rga-4 rga-5 rga-9
rgl-1 rgs-2 rgs-3 rgs-5 rgs-7 rgs-8.1 rgs-8.2 rhi-1 rhr-1 rhr-2 rhy-1 ribo-1 ric-8 rict-1 rig-3 rig-5 ril-1 ril-2 rin-1 riok-2 riok-3 rlbp-1 rle-1 rmh-2 rmif-2
rml-3 rnf-1 rnf-113 rnf-121 rnh-1.0 rnh-1.1 rnh-1.3 rnh-2 rnp-1 rnp-2 rnp-5 rnp-6 rnp-9 rocf-1 rod-1 rog-1 rol-8 rom-2 rom-3 rom-4 romo-1 rop-1 rpa-2 rpa-3 rpa-4
rpb-11 rpb-12 rpb-2 rpb-3 rpb-4 rpb-5 rpb-9 rpc-1 rpia-1 rpl-10a rpl-11.1 rpl-12 rpl-17 rpl-23A.1 rpl-24 rpl-27A rpl-30 rpl-32 rpl-34 rpl-36 rpl-36A rpl-37.1 rpl-37.2 rpl-37A rpl-4
rpl-42 rpl-5 rpl-6 rpl-7 rpl-8 rplp-0 rplp-1 rplp-2.1 rpn-11 rpn-13 rpn-5 rpn-6.1 rpn-7 rpoa-12 rps-12 rps-14 rps-15 rps-15A rps-17 rps-2 rps-21 rps-23 rps-7 rps-9 rpsa-1
rpt-3 rpt-4 rpt-5 rpt-6 rrf-1 rrf-3 rrp-8 rrsr-1 rsa-1 rsa-2 rsbp-1 rskn-2 rsks-1 rsl-24D1 rsp-1 rsp-3 rsp-4 rsp-5 rsp-6 rsr-2 rtfo-1 rtkn-1 rund-1 ruvb-2 sam-4
samp-1 sams-3 sams-4 sams-5 san-1 sao-1 sap-140 sar-1 sars-1 sart-3 sas-1 sas-4 sas-5 sas-7 sav-1 sax-3 sbds-1 sbp-1 scav-2 scav-3 scav-4 scav-5 scc-1 scl-10 scl-12
scl-13 scl-14 scl-18 scl-19 scl-21 scl-23 scl-25 scl-26 scl-5 scl-9 scm-1 scpl-1 scpl-4 scrm-3 scrm-6 sde-2 sdf-9 sdpn-1 sdz-1 sdz-10 sdz-11 sdz-12 sdz-14 sdz-18 sdz-21
sdz-23 sdz-24 sdz-26 sdz-30 sdz-4 sdz-5 sdz-6 sdz-9 sea-1 seb-2 seb-3 sec-22 sec-24.1 sec-24.2 sec-31 sec-5 sec-61.A sec-61.G sec-62 sec-8 sedl-1 seip-1 sek-1 sek-3 sel-11
sel-12 sel-5 sel-7 seld-1 selt-1.2 sem-4 semo-1 sepa-1 ser-3 ser-6 serp-1.1 sesn-1 set-12 set-15 set-17 set-19 set-23 set-25 set-32 set-4 set-6 set-8 sex-1 sfrp-1 sfxn-1.4
sfxn-1.5 sfxn-2 sgca-1 sgn-1 sgo-1 shc-2 shc-3 shq-1 shw-1 shw-3 sike-1 simr-1 sinh-1 sir-2.4 ska-1 ska-3 skn-1 skpo-2 skpt-1 skr-1 skr-16 skr-17 skr-20 skr-21 skr-3
skr-6 skr-8 skr-9 slc-17.1 slc-17.2 slc-17.4 slc-17.7 slc-25A10 slc-25A18.2 slc-25A21 slc-25A26 slc-25A32 slc-25A37 slc-25A42 slc-28.1 slc-30A9 slc-36.1 slc-36.2 slc-36.3 slc-36.5 slc-9B.2 slcf-2 slcr-46.1 slcr-46.3 sld-2
sli-1 slr-2 slt-1 sluh-7 sma-1 sma-3 sma-4 sma-5 sma-6 smc-4 smc-6 smcl-1 smex-1 smf-3 smg-1 smg-2 smg-3 smg-5 smg-6 smgl-2 smim-14 smo-1 smp-1 smrc-1 sms-2
sms-3 smu-2 smut-1 smvt-1 smz-1 snai-1 snap-1 snb-5 snb-6 snb-7 snf-10 snf-11 snf-5 snf-6 snf-7 snf-8 snfc-5 snn-1 snpc-1.1 snpc-4 snpn-1 snr-3 snr-6 snr-7 snrp-27
snrp-40.2 snt-1 snt-2 snt-4 snu-23 snx-17 snx-27 snx-3 soc-1 soc-2 sod-1 sod-2 sod-3 sod-5 sodh-2 sol-1 sop-3 sor-3 sorb-1 sorf-2 sosi-1 sox-2 spat-1 spat-2 spc-1

Transcription factor: ceh-5 (Homeobox protein ceh-5)
